Organism: Homo sapiens
Source: Harmonizome dataset COMPARTMENTS Curated Protein Localization Evidence Scores
Set type: cellular component
Association: protein-cellular component associations by integrating evidence from manual literature curation
Measurement: association by literature curation

Genes (7):
BCS1L UQCR10 UQCRH UQCRB UQCRFS1 UQCRC2 UQCRC1

Set: respiratory chain complex iii
A protein complex that transfers electrons from ubiquinol to cytochrome c and translocates two protons across a membrane. The complex contains a core structure of three catalytic subunits: cytochrome b, the Rieske iron sulfur protein (ISP), and cytochrome c1, which are arranged in an integral membrane-bound dimeric complex; additional subunits are present, and vary among different species. (Gene Ontology, GO_0045275)
